poly(A) RNA polymerase activity (GO:1990817)
Mus musculus, miEAA, GO Annotations indirect mature

microRNAs (30):
- mmu-miR-1187
- mmu-miR-1198-5p
- mmu-miR-149-5p
- mmu-miR-17-5p
- mmu-miR-188-5p
- mmu-miR-190a-5p
- mmu-miR-26a-5p
- mmu-miR-301b-3p
- mmu-miR-30e-5p
- mmu-miR-324-3p
- mmu-miR-329-3p
- mmu-miR-338-5p
- mmu-miR-340-5p
- mmu-miR-344d-3p
- mmu-miR-344e-3p
- mmu-miR-362-3p
- mmu-miR-374b-5p
- mmu-miR-410-3p
- mmu-miR-425-5p
- mmu-miR-466a-5p
- mmu-miR-466e-5p
- mmu-miR-466f-3p
- mmu-miR-466i-3p
- mmu-miR-466p-5p
- mmu-miR-467f
- mmu-miR-5101
- mmu-miR-511-3p
- mmu-miR-669b-5p
- mmu-miR-669f-3p
- mmu-miR-758-3p
